# GOBP_FC_GAMMA_RECEPTOR_SIGNALING_PATHWAY_INVOLVED_IN_PHAGOCYTOSIS

Organism: Mus musculus
Source: MSigDB 2026.2.Mm, GO biological process

Fc-gamma receptor signaling pathway involved in phagocytosis

Members (6):
Nos2, Myo1g, Ifng, Appl1, Appl2, Fcer2a

Exact source: GO:0038096
